GO term: late endosome to vacuole transport
Species: Homo sapiens
Database: Gene Ontology annotations
Description: The directed movement of substances from late endosomes to the vacuole. In yeast, after transport to the prevacuolar compartment, endocytic content is delivered to the late endosome and on to the vacuole. This pathway is analogous to endosome to lysosome transport.
Identifier: GO:0045324
Parent terms: is a vacuolar transport; is a vesicle-mediated transport
Child terms with annotated genes: late endosome to vacuole transport via multivesicular body sorting pathway (24); late endosome to lysosome transport via multivesicular body sorting pathway (2)
Aspect: biological process
Evidence codes: IBA biological aspect of ancestor; IEA electronic annotation; IMP mutant phenotype

Genes annotated directly (2):
- CHMP7 (charged multivesicular body protein 7): involved in, IMP PMID:16856878
- PIK3R4 (phosphoinositide-3-kinase regulatory subunit 4): involved in, IEA; IBA

Genes annotated directly: involved in, IBA (7):
- CHMP2B (charged multivesicular body protein 2B)
- BECN1 (beclin 1)
- BECN2 (beclin 2)
- CHMP1B (charged multivesicular body protein 1B)
- CHMP1A (charged multivesicular body protein 1A)
- CHMP3 (charged multivesicular body protein 3)
- CHMP2A (charged multivesicular body protein 2A)

Further genes annotated to more specific terms (25):
- CHMP4A (charged multivesicular body protein 4A)
- CHMP4B (charged multivesicular body protein 4B)
- CHMP4BP1 (charged multivesicular body protein 4B pseudogene 1)
- CHMP4C (charged multivesicular body protein 4C)
- CHMP5 (charged multivesicular body protein 5)
- CHMP6 (charged multivesicular body protein 6)
- HGS (hepatocyte growth factor-regulated tyrosine kinase substrate)
- MVB12A (multivesicular body subunit 12A)
- MVB12B (multivesicular body subunit 12B)
- PTPN23 (protein tyrosine phosphatase non-receptor type 23)
- SNF8 (SNF8 subunit of ESCRT-II)
- STAM (signal transducing adaptor molecule)
- STAM2 (signal transducing adaptor molecule 2)
- TSG101 (tumor susceptibility 101)
- UBAP1 (ubiquitin associated protein 1)
- VPS25 (vacuolar protein sorting 25 homolog)
- VPS28 (VPS28 subunit of ESCRT-I)
- VPS36 (vacuolar protein sorting 36 homolog)
- VPS37A (VPS37A subunit of ESCRT-I)
- VPS37B (VPS37B subunit of ESCRT-I)
- VPS37C (VPS37C subunit of ESCRT-I)
- VPS37D (VPS37D subunit of ESCRT-I)
- VPS4A (vacuolar protein sorting 4 homolog A)
- VPS4B (vacuolar protein sorting 4 homolog B)
- VTA1 (vesicle trafficking 1)
